Relations of Homo sapiens CYBA in curated interaction databases, through Pathway Commons

CYBA interacts with APPBP2 (BioGRID) [PMID 30665935]; BCAP31 (BioGRID) [PMID 31536960]; C5AR2 (BioGRID) [PMID 33961781]; CACNG4 (BioGRID) [PMID 33961781]; CACNG7 (BioGRID) [PMID 33961781]; CCNF (BioGRID) [PMID 36114006]; CD79B (BioGRID) [PMID 33961781]; CHCHD2 (BioGRID) [PMID 33961781]; COX4I1 (BioGRID) [PMID 31536960]; CPT1A (BioGRID) [PMID 21988832]; CTDSP1 (BioGRID) [PMID 33961781]; CYBB (DIP/BioGRID/HPRD) [PMID 7938008, 11258927, 19641494, 33961781, 36122532]; DERL1 (BioGRID) [PMID 36122532]; ESR1 (IntAct/BioGRID) [PMID 31527615]; EVA1C (BioGRID) [PMID 33961781]; FFAR1 (BioGRID) [PMID 33961781]; FPR2 (BioGRID) [PMID 33961781]; GPR12 (BioGRID) [PMID 33961781]; GPR45 (BioGRID) [PMID 33961781]; H1-7 (BioGRID) [PMID 33961781]; H2AB1 (BioGRID) [PMID 33961781]; KLK10 (BioGRID) [PMID 33961781]; LRRC25 (BioGRID) [PMID 33961781]; LYZL2 (BioGRID) [PMID 33961781]; MAGEA8 (BioGRID) [PMID 33961781].
CYBA interacts with MAGED2 (BioGRID) [PMID 33961781]; MAX (BIND) [PMID 12808131]; MDFI (IntAct/BioGRID) [PMID 19060904]; MFSD4A (BioGRID) [PMID 33961781]; MYC (BIND/IntAct) [PMID 12808131, 21150319]; NCF1 (IntAct/BioGRID/HPRD) [PMID 7938008, 11893732, 12056906, 16326715, 17803994, 36163178]; NCF2 (BioGRID/HPRD) [PMID 11733522, 11917128]; NCF4 (IntAct/HPRD) [PMID 11258927, 11893732, 17803994]; NEUROG3 (BioGRID) [PMID 33961781]; NOX1 (BIND/DIP/HPRD) [PMID 12716910, 15322091, 19641494]; NOX4 (BioGRID) [PMID 36122532]; NOXA1 (HPRD) [PMID 12716910]; NOXO1 (IntAct/HPRD) [PMID 12716910, 16460309, 17126813, 23957209]; P2RY8 (BioGRID) [PMID 33961781]; PSMA3 (BioGRID) [PMID 25416956]; PTH2R (BioGRID) [PMID 33961781]; RAC1 (DIP/HPRD) [PMID 11258927, 12716910, 19641494]; RAMP3 (BioGRID) [PMID 33961781]; RBPMS (BioGRID) [PMID 25416956]; RCHY1 (BioGRID) [PMID 21988832]; RFK (IntAct/DIP/BioGRID) [PMID 19641494]; RHOA (BioGRID) [PMID 31871319]; RPS2 (BioGRID) [PMID 33961781]; S1PR1 (BioGRID) [PMID 33961781]; S1PR4 (BioGRID) [PMID 33961781].
CYBA interacts with SLC2A12 (IntAct/BioGRID) [PMID 28514442, 33961781]; SPINT2 (BioGRID) [PMID 33961781]; TAF1 (BIND) [PMID 12808131]; TMED10 (BioGRID) [PMID 33961781]; TMED2 (BioGRID) [PMID 33961781]; TMEM184A (BioGRID) [PMID 33961781]; TNFRSF13B (BioGRID) [PMID 33961781]; TNFRSF1A (IntAct/DIP/BioGRID) [PMID 19641494]; TNFSF13B (BioGRID) [PMID 33961781]; TRADD (DIP) [PMID 19641494]; TSPAN15 (BioGRID) [PMID 33961781]; UPF2 (BioGRID) [PMID 15231747]; VHL (BioGRID) [PMID 17200123]; VIRMA (BioGRID) [PMID 29507755]; VSIG4 (BioGRID) [PMID 33961781]; WFS1 (BioGRID) [PMID 31536960].
CYBA is affected by FAD(3-) (IntAct) [PMID 14681455, 16326715, 24598074, 27048830].
CYBA is in a complex with CYBB (IntAct) [PMID 14681455, 16326715, 24598074, 27048830]; NCF1 (IntAct) [PMID 14681455, 16326715, 24598074, 27048830]; NCF2 (IntAct) [PMID 14681455, 16326715, 24598074, 27048830]; NCF4 (IntAct) [PMID 14681455, 16326715, 24598074, 27048830]; RAC1 (IntAct) [PMID 14681455, 16326715, 24598074, 27048830]; RAC2 (IntAct) [PMID 14681455, 16326715, 24598074, 27048830]; RAC3 (IntAct) [PMID 14681455, 16326715, 24598074, 27048830].